LINC00587
Homo sapiens, Enrichr library lncHUB lncRNA Co-Expression

Set type: genes whose expression correlates most with the named gene across public RNA-seq samples
Resource: https://amp.pharm.mssm.edu/lnchub/

Genes (100):
SNTA1, CTSK, ABCB5, MAP3K20, KIDINS220, GPRIN3, NECAB2, CKMT2, CLCN7, ALLC, PLPP7, ANXA6, UAP1L1, GYPC, TNFRSF14, RENBP, APOE, AKR7A2, LRRC39, STS, KCNS2, IGFN1, KEL, LXN, OGN,
OSTM1, RHOQ, RHOBTB2, NMUR1, MMP21, RD3L, KLHL30, RPS6KA5, CRTAC1, CCDC13, CHRDL1, SPX, MAN1C1, CEP295NL, VEGFB, GPR143, TANGO2, ASAH1, DUSP3, SERTM1, HSD17B14, RERGL, PRUNE2, IRAG1, TSTD2,
PLN, SLC8A1, VAT1, CPM, RRAGD, TMOD1, DEFB128, HHATL, TTC7B, FBXO40, SLC66A1LP, NMNAT2, HTR2B, ACCSL, TSPAN10, JAZF1, ZBTB47, CHCHD6, CPA6, PLA2G4C, ABRA, FN3K, SERPINA7, PPP1R12C, GYG2,
OSBPL8, TUBA8, TIMP2, AP1S2, KANK2, HADHB, CETP, TRIM63, SCN1B, GTF2A1L, PLD5, MLANA, HACD1, TMEM268, COLEC11, C10orf90, GYPE, MITF, THAP8, ZNF804A, FLCN, ABR, LHFPL6, MYRIP, RSPO3
